Organism: Homo sapiens
Source: UniBind robust binding sites (part 1 of 2)
Method: ChIP-seq peaks with a well-placed motif match, within 1000 bases of a transcription start site; from most of the collection's experiments

Genes with a site, most supported first (5205):
ENSG00000289893, KCNAB2, MTOR-AS1, MTHFR, MIIP, TMEM51, TMEM51-AS1, ENSG00000278480, SLC25A34, ENSG00000237938, ENSG00000230035, LOC124903871, ENSG00000234397, MDS2, PNRC2, CLIC4, ENSG00000284657, AL031280.1, ARID1A, ENSG00000290006, PIGV, PHACTR4, SNHG12, SNORA44, SNORA16A,
SNORA61, Y_RNA, AL645944.2, ENSG00000231251, RN7SL371P, BSDC1, TRIM62, ENSG00000236274, C1orf216, CLSPN, AL596257.1, AC117945.1, LOC124904023, HIVEP3, TMEM53, PLK3, AKR1A1, MAST2, ELAVL4, TTC39A, NDC1, TCEANC2, TMEM59, MIR4781, ENSG00000279049,
ACOT11, ENSG00000283445, ENSG00000237352, FGGY, NFIA, TM2D1, ROR1-AS1, LINC01359, PDE4B, SLC35D1, ENSG00000271618, LRRIQ3, FPGT, FPGT-TNNI3K, FUBP1, ADGRL2, TTLL7, LINC02801, PKN2-AS1, ENSG00000224093, F3, ENSG00000288736, LINC02790, AC104453.1, PLPPR5,
PALMD, RNU6-750P, MTATP6P14, SARS1, CYB561D1, SLC6A17-AS1, INKA2, OLFML3, LOC112268234, VTCN1, PIAS3, GOLPH3L, ARNT, ZNF687, ZNF687-AS1, CGN, RIIAD1, CELF3, S100A3, S100A2, TRIM46, UBQLN4, LMNA, ENSG00000289593, AL590666.3,
NTRK1, TAGLN2, NDUFS2, RGS5, PBX1-AS1, LINC00970, BLZF1, NME7, FMO1, DNM3, MIR199A2, ENSG00000230630, C1orf105, LINC01686, LAMC1, SWT1, TRMT1L, RGS2-AS1, RO60, UCHL5, KCNT2, TMEM9, TNNT2, GPR37L1, PTPRVP,
KLHL12, PPFIA4, LINC01353, AL592114.3, PLEKHA6, LRRN2, ENSG00000235363, IL19, ENSG00000226843, LINC01717, SERTAD4, HHAT, TRAF5, RD3, AC105275.1, ATF3, RPL31P13, PROX1-AS1, MTARC1, ENSG00000286231, AL513314.1, ZNF678, MIR5008, RN7SKP276, LOC124904546,
TTC13, ARV1, FAM89A, SPRTN, ENSG00000287450, LOC101927711, LINC01132, LNCATV, LGALS8, LGALS8-AS1, EXO1, ENSG00000288723, ENSG00000270859, ZBTB18, AL590483.4, RNU1-132P, ENSG00000238224, SMYD3-AS1, AL591848.3, RNU6-1205P, WDR37, IDI1, AL392083.1, AL513304.1, AL390835.1,
LOC105376429, KIAA1217, ENSG00000277563, PRTFDC1, AL512598.1, ENSG00000285859, RNU6-1067P, AL359546.1, ZNF25, ZNF25-DT, ENSG00000285712, ENSG00000237590, AL137026.3, DEPP1, ENSG00000277757, RBP3, MAPK8, ARHGAP22, ENSG00000231906, DRGX, SLC18A3, ANK3, ENSG00000228065, ATOH7, SAR1A,
PSAP, P4HA1, ADK, ZNF503, ZNF503-AS2, AC010997.3, POLR3A, PPIF, SH2D4B, MIR346, ACTA2, KIF20B, AL157400.3, ENSG00000289512, LOC124902479, ENSG00000224851, PPP1R3C, CPEB3, MARCHF5, LGI1, AL157396.1, PIK3AP1, MMS19, ERLIN1, OLMALINC,
ENSG00000289301, SLF2, AL138762.1, POLL, ENSG00000166272, NT5C2, SORCS1, MXI1, AL136119.1, AL139120.1, HABP2, ABLIM1, ENSG00000225155, EIF3A, ENSG00000289126, SFXN4, AC025947.1, TACC2, LINC02641, AL589787.2, AP2A2, ENSG00000236710, TAF10, TMEM9B, ENSG00000254860,
TMEM41B, ENSG00000254680, LINC02751, ENSG00000254789, LDHA, LINC01495, LOC105376588, CCDC34, BDNF, MIR1343, PAMR1, ENSG00000280321, ALKBH3-AS1, AC087521.3, C11orf96, TP53I11, AC018716.2, ENSG00000289990, MDK, CKAP5, LRP4-AS1, MIR4487, P2RX3, PRG2, SERPING1,
LOC105369329, AP003559.1, FADS2, BEST1, AP001363.2, MTA2, B3GAT3, TIGD3, ENSG00000289231, SLC25A45, NEAT1, ENSG00000278144, ENSG00000290057, ENSG00000289883, ENSG00000279243, MALAT1, ENSG00000279093, SF3B2, AP001107.3, ENSG00000289560, PC, C11orf24, LOC105369363, PHOX2A, MRPL48,
LIPT2, LIPT2-AS1, ENSG00000227615, TSKU, TSKU-AS1, AP002768.1, AMOTL1, AP002383.2, CEP126, ZC3H12C, BCO2, ENSG00000227487, LOC101928940, REXO2, AP000997.3, PHLDB1, C2CD2L, USP2-AS1, NECTIN1-AS1, ARHGEF12, SNORD14E, SNORD14C, SNORD14D, ENSG00000254943, ENSG00000289093,
ENSG00000288975, TMEM45B, LOC105369576, WNT5B, ENSG00000256837, ENSG00000250770, TAPBPL, CD27-AS1, LPAR5, RPL13P5, DSTNP2, NECAP1, ENSG00000279865, ENSG00000256904, CREBL2, APOLD1, GPRC5A, AC007527.1, ATF7IP, RERG, PTPRO, PLEKHA5, KCNJ8, LINC02955, AC087239.1,
ENSG00000289928, REP15, FAR2-AS1, CAPRIN2, LINC00941, AC010198.1, DENND5B, DENND5B-AS1, ETFBKMT, RNU6-494P, FGD4, CPNE8, ENSG00000257718, KIF21A, ABCD2, ENSG00000257680, AC009464.1, SLC38A2, SLC38A2-AS1, TUBA1B, ENSG00000258017, TUBA1A, ENSG00000291295, ATF1, TMT1A,
ENSG00000289695, SLC11A2, ACVRL1, PCBP2, ENSG00000273046, CBX5, RDH5, CD63, SPRYD4, COXFA4L2, MBD6, DDIT3, GIHCG, KICS2, ENSG00000243024, RASSF3, AC078777.1, NUP107, LOC100507250, FRS2, ENSG00000288530, LOC107984536, DUSP6, PLXNC1, AC073655.3,
MIR5700, ENSG00000289510, METAP2, AC026108.2, MTERF2, WSCD2, TMEM119, CORO1C, SVOP, ENSG00000279630, ARPC3, AC078880.4, AC009803.2, AC125603.1, AC083806.2, SRRM4, ENSG00000256311, LINC00934, BICDL1, ANAPC5, LOC124903037, ENSG00000286586, AC084018.1, LINC02985, LRRC43,
CDK2AP1, AC068790.4, ENSG00000178882, ENSG00000256810, SACS, LINC00327, TNFRSF19, ENSG00000179141, ENSG00000277319, NBEA, MAB21L1, PROSER1, NHLRC3, LINC01198, ENSG00000277752, RNASEH2B, ENSG00000233672, WDFY2, LOC124900345, RNY1P5, UCHL3, ENSG00000261553, EDNRB, OBI1-AS1, LINC00373,
ENSG00000233124, MBNL2, MIR3170, ENSG00000260992, PCCA, ENSG00000274605, AL138689.2, LIG4, ANKRD10, AL442128.2, AL356740.3, ADPRHL1, PIP4P1, PNP, ENSG00000280129, CDH24, NRL, PCK2, NFATC4, ENSG00000258474, AKAP6, MBIP, AL132857.1, ENSG00000214900, ENSG00000289531,
GNG2, NID2, PSMC6, STYX, GNPNAT1, GNPNAT1-DT, ENSG00000271075, FERMT2, AL352979.4, AL365295.1, PCNX4, PCNX4-DT, ZBTB25, ZBTB1, SPTB, ARG2, ACTN1, ENSG00000258571, SIPA1L1, AL392024.1, PSEN1, ENSG00000133961, MIR4505, ACYP1, ZC2HC1C,
LINC01629, IRF2BPL, AC007686.3, LINC02288, AL355095.1, RNU7-51P, HISLA, TTC8, ENSG00000258752, CALM1, AL135818.2, CHGA, SNHG10, SCARNA13, EML1, ENSG00000289278, ENSG00000225746, LINC02691, RNU6-684P, BX927359.1, ENSG00000289598, GABRB3, AC111152.2, LINC02352, ENSG00000175779,
FSIP1, LOC105370941, ENSG00000259307, LOC105370792, TMEM87A, GANC, AC090510.4, PDIA3, CATSPER2P1, SORD, AC051619.4, RSL24D1, AC018926.1, PYGO1, ENSG00000285805, RFX7, LINC03065, TCF12, HNRNPA3P11, ICE2, RORA-AS1, ENSG00000286457, AC107905.1, RPS27L, TRIP4,
SLC51B, AC009292.2, ENSG00000271232, NOX5, ENSG00000245750, PKM, CD276, ISLR, AC023300.1, SCAMP5, ADAMTS7P3, ENSG00000259555, CHRNB4, ST20-MTHFS, ENSG00000288604, EFL1, SNHG21, AC105339.6, ENSG00000286505, ABHD2, AC013565.3, POLG, POLG-DT, ENSG00000289066, CHD2,
AC108457.1, ENSG00000258627, AC009432.1, NR2F2-AS1, ARRDC4, CERS3, ENSG00000259579, LINC02348, NME4, ANTKMT, ENSG00000280062, GFER, RAB26, KREMEN2, DNASE1, LINC01569, ENSG00000260338, AC138420.1, RN7SL743P, RNU7-63P, ABAT, LITAF, AC009152.6, ENSG00000259929, CCP110,
VPS35L, AC005632.3, NDUFAB1, AC009093.2, ENSG00000284685, AC009093.6, QPRT, CDIPT, CDIPTOSP, AC120114.2, ZNF48, ENSG00000260678, ITGAD, LOC107984901, ENSG00000234337, SLC6A2, MIR3935, SLC12A3, CX3CL1, NDRG4, ENSG00000260451, IL34, BCAR1, LOC101928392, AC025280.1,
LINC02139, AC126696.1, ENSG00000260443, AC134312.1, ENSG00000289563, ENSG00000260420, AC134312.6, ENSG00000224888, MC1R, DBNDD1, RPH3AL, ENSG00000262294, PRPF8, AC130343.2, WDR81, MIR22HG, ARRB2, XAF1, SNORD118, MAP2K4, RPL21P122, ENSG00000251537, AC005324.5, TTC19, ZSWIM7,
LINC03227, AC104024.3, ENSG00000280198, SLC5A10, B9D1, MAPK7, MFAP4, SPECC1, USP22, LINC02002, LOC105371597, LINC03146, TNFAIP1, IFT20, ENSG00000263709, ANKRD13B, AC104564.4, RNU6-920P, SSH2, NF1, MIR4733HG, MIR4733, ENSG00000263435, TLK2P1, ACACA,
SYNRG, AC243585.2, LASP1, ENSG00000278918, LOC105371773, KRT15, ODAD4, DUSP3, ENSG00000261514, LOC124904152, G6PC3, RUNDC3A, GRN, RN7SL258P, NMT1, ENSG00000289024, ENSG00000267121, ENSG00000262879, AC018521.4, ENSG00000249406, TMEM92-AS1, AC005921.2, WFIKKN2, TOB1, TOB1-AS1,
AC005920.1, AC005920.3, SPAG9, TOM1L1, LOC101927389, SCPEP1, MSI2, LOC124904154, RNVU1-34, Metazoa_SRP, PRR11, SKA2, MED13, ENSG00000289293, POLRMTP1, AC005828.4, AC005828.5, SNORD104, SNHG25, SNORA50C, ENSG00000281311, ENSG00000291117, ENSG00000265883, KPNA2, ENSG00000290646,
ENSG00000228639, ENSG00000227036, SLC39A11, VCF1, MTNAP1, AC064805.1, ENSG00000264659, HID1-AS1, MRPL38, UBALD2, MXRA7, AC005837.4, MFSD11, SEC14L1, SEPTIN9, AC111182.2, AC021683.5, LINC01987, LINC01973, CYTH1, AC027601.4, FAAP100, TEX19, METRNL, COLEC12,
ENSG00000177337, ENSG00000266149, LINC01255, PRELID3A, AC011731.1, OSBPL1A, MAPRE2, SYT4, SETBP1, ATP5F1A, DYM, TCF4, RNU6-742P, ALPK2-AS1, AC010776.3, MC4R, AC105094.1, BCL2, KDSR, KDSR-DT, SERPINB8, LOC105372165, RNU6-1037P, AC015819.5, BSG,
ENSG00000267751, ELANE, TCF3, BTBD2, LINGO3, SGTA, TLE6, NFIC, AC022146.2, FBXL12, LOC124900430, RPL10P15, ANGPTL6, S1PR2, EPOR, ZNF491, AC008543.5, ZNF69, ZNF44, ZNF799, ENSG00000268744, ZNF443, ENSG00000268870, GCDH, BRD4,
TPM4, TMEM38A, OCEL1, NR2F6, MRPL34, COLGALT1, GMIP, ZNF737, ZNF431, AC005597.1, TSHZ3, ENSG00000267662, IGFLR1, HSPB6, PROSER3, APLP1, OVOL3, LINC00665, ZNF850, ZNF383, DLL3, SERTAD3, SERTAD3-AS1, COQ8B, RAB4B,
ENSG00000171570, AC011462.4, ZNF283, ZNF233, VASP, ENSG00000279161, SLC1A5, AC008622.2, ENSG00000269014, NAPA, SPHK2, RPL18, CA11, KCNC3, ENSG00000289950, LOC137778871, ZNF320, MYADM, ENSG00000228323, TMEM86B, PPP6R1, TMEM18, TMEM18-DT, AC144450.1, ENSG00000288786,
AC010907.2, ENSG00000289136, AC017053.1, ENSG00000236172, AC007463.1, ENSG00000289191, ENSG00000236008, ID2, ID2-AS1, ADAM17, ENSG00000271855, AC082651.4, GRHL1, RNU7-176P, MIR3681, LOC100506474, RHOB, ENSG00000290108, ENSG00000234207, ENSG00000279526, TP53I3, KCNK3, BABAM2-AS2, ENSG00000286415, ENSG00000227028,
SLC8A1, C1GALT1C1L, ENSG00000232696, AC093732.1, CALM2, ENSG00000273269, PPP1R21, ENSG00000272663, NRXN1, RNU6-433P, RTN4, CCDC88A, B3GNT2, SPRED2, ENSG00000232046, AC023115.1, MIR3126, RNU6-1216P, MXD1, PCYOX1, TPRKB, MTHFD2, AC073263.2, RTKN, PCGF1,
AC068616.1, LRRTM1, ENSG00000204685, TMEM127, LINC01104, PDCL3, LOC124908058, FHL2, NCK2, LIMS1-AS1, STEAP3, AC018866.1, MAP3K2, AC068282.2, ENSG00000276460, HNMT, ZEB2, ENSG00000273537, ENSG00000277444, ENSG00000231079, LYPD6B, AC023469.2, AC061961.1, AC096589.1, LINC02478,
AC019197.1, CSRNP3, SCN1A, SCN7A, RAPGEF4, ALDH7A1P2, LINC01960, AC010894.3, CHN1, LOC105373757, AC093639.2, FAM171B, GLS, AC005540.1, HECW2-AS1, MOB4, CMKLR2, ZDBF2, MIR3130-2, MIR3130-1, MAP2, ABCA12, PECR, TMEM169, TNS1,
GPBAR1, PLCD4, ABCB6, DNPEP, INHA, OBSL1, LOC105373888, ACSL3, ENSG00000278083, ITM2C, RNU7-127P, LOC124900521, MIR4269, ANKMY1, DUSP28, ENSG00000233806, NRSN2, NRSN2-AS1, FAM110A, CDC25B, RNF24, ENSG00000233578, TMX4, ENSG00000229766, PLCB4,
LAMP5, LAMP5-AS1, FLRT3, KIF16B, AL049794.2, DSTN, KIZ, AL157413.1, ENSG00000279322, COX4I2, AL121583.1, AL034550.1, AL133343.1, CBFA2T2, C20orf144, AL031668.1, RNU4-40P, AL109614.1, ENSG00000289895, SULF2, ENSG00000215448, RNA5SP486, AL357558.1, ENSG00000287335, LINC01270,
LINC01271, RIPOR3, AL121902.1, ENSG00000199218, PMEPA1, GNAS, AL035250.1, PPP1R3D, FAM217B, ADRM1, AL357033.3, ENSG00000277496, KCNQ2, PTK6, STMN3, MIR99AHG, ENSG00000214976, AP001172.2, LINC00189, SCAF4, AP000317.1, MORC3, AP000692.2, ENSG00000205622, ENSG00000237609,
AP001046.1, LINC01679, BX322557.2, ENSG00000289224, BCL2L13, CLTCL1, COMT, AC007663.3, MED15, P2RX6, ENSG00000284130, ENSG00000253823, ENSG00000253590, ENSG00000211673, GGT5, LRP5L, AL008721.2, LINC01638, NIPSNAP1, GAL3ST1, DEPDC5, YWHAH-AS1, LARGE1, Z82244.2, ENSG00000288777,
Z95114.4, APOL2, TRIOBP, GRAP2, TMA7B, TEF, CSDC2, LOC105373044, SREBF2, CENPM, SMIM45, TSPO, AL008718.2, GRAMD4, SETD5, THUMPD3-AS1, CRELD1, VGLL4, SYN2, COLQ, AC027129.1, GALNT15, KAT2B, RBMS3, RBMS3-AS3,
CLASP2, DCLK3, ENSG00000291315, ENSG00000223797, TRAK1, VPS26BP1, MAP4, RASSF1, RASSF1-AS1, HEMK1, PARP3, RRP9, PCBP4, ARHGEF3, IL17RD, RPS8P5, SNRPB2P1, AC093418.1, PRICKLE2-AS1, RNPC3P1, LINC00877, PDZRN3-AS1, ENSG00000242741, VPS51P4, LINC02050,
RNU6-1129P, ENSG00000241535, NSUN3, DHFR2, GPR15, ST3GAL6, FILIP1L, ENSG00000184220, TMEM45A, ALCAM, PLCXD2, TAGLN3, LINC02044, ZBTB20, AC026341.1, ENSG00000288896, LOC105374058, ENSG00000289134, POPDC2, GSK3B-DT, PARP9, DTX3L, LINC02035, SEMA5B, SLC41A3,
GATA2, MBD4, IFT122, ENSG00000250592, ENSG00000214301, MRPS22, RBP1, PXYLP1, ZBTB38, SUCNR1, SCHIP1, LINC01192, LINC02023, AC007849.1, MYNN, ENSG00000289233, AC007953.1, LOC105374235, SNHG33, FAM131A, MAP3K13, LINC02026, LINC02028, LOC102724877, ENSG00000289385,
ENSG00000225742, FAM43A, MUC4, ZDHHC1P1, ENSG00000289828, ENSG00000272989, PCGF3-AS1, LINC01587, ABLIM2, RNA5SP152, NACAP5, KCNIP4, ENSG00000248343, ENSG00000249453, KLHL5, SMIM14, SMIM14-DT, AC095057.2, RPL12P20, PHOX2B, PHOX2B-AS1, ATP8A1, ENSG00000260519, GUF1, ATP10D,
ENSG00000286294, NIPAL1, CNGA1, SLAIN2, LOC100506444, CRACD, SPMAP2L, AC105390.1, UBA6, UBA6-DT, RUFY3, GRSF1, SCARB2, FAM47E, FAM47E-STBD1, SEPTIN11, ENSG00000289586, FRAS1, PRDM8, NKX6-1, MAPK10, HSD17B11, PPM1K, PPM1K-DT, GPRIN3,
ENSG00000245322, CXXC4-AS1, DKK2, PAPSS1, RPL23AP94, AC106864.1, ANK2, USP53, ENSG00000178636, ANKRD50, AC078850.2, JADE1, ENSG00000280352, NOCT, ELF2, ENSG00000286320, RN7SKP253, ENSG00000290022, CLGN, ENSG00000251455, AC080078.1, FBXW7, TRIM2, ENSG00000288637, GUCY1A1,
RAPGEF2, ENSG00000288776, LOC105377543, FBXO8, AC092673.1, LINC02509, AC074194.1, AC099343.2, ACSL1, MIR3945HG, MIR4455, SORBS2, ENSG00000248925, PDCD6, PDCD6-AHRR, ENSG00000248949, LOC124900931, LINC02236, LINC02226, MIR4458HG, AC091965.1, LOC100419318, ENSG00000280016, ENSG00000278865, ENSG00000279979,
OTULINL, MYO10, AC026785.3, H3P18, H3P19, CDH12, ENSG00000250984, RPL5P14, SKP2, LMBRD2, GDNF, RIMOC1, NNT, ENSG00000248092, ENSG00000248475, DIMT1, ADAMTS6, MAST4, ENSG00000229666, TILRLS, AC010280.1, AC093523.1, ENSG00000249352, ENSG00000288883, LINC01331,
HMGCR, AC008897.2, ANKDD1B, LHFPL2, AC026726.1, EDIL3, EDIL3-DT, MIR3660, AC123595.1, AC123595.2, LUCAT1, RPS18P7, RFESD, GLRX, CAST, ERAP1, LIX1, RIOK2, AC008883.3, AC122697.1, RGMB, RGMB-AS1, PAM, RNA5SP189, LINC01950,
AC024587.2, PJA2, MCC, LVRN, COMMD10, ENSG00000271918, SEMA6A, CSNK1G3, ENSG00000288766, AC016556.1, ALDH7A1, MARCHF3, ISOC1, ENSG00000290020, ENSG00000224431, AFF4, AFF4-DT, AC010307.3, ENSG00000280104, WSPAR, VDAC1, AC008608.2, TGFBI, PCDHGC4, DIAPH1,
ENSG00000287726, SPRY4, LINC01844, FGF1, PPP2R2B, DPYSL3, JAKMIP2, CAMK2A, SYNPO, RN7SL655P, AC026688.2, AC008676.1, ENSG00000254336, ENSG00000254192, SLIT3, KCNIP1, GABRP, LINC01484, LOC107986482, AC025752.1, LINC01011, LINC02525, ENSG00000230570, ENSG00000234261, JARID2,
ENSG00000271888, LNC-LBCS, E2F3, AL031767.2, AL512380.1, ENSG00000260455, LOC105374971, PRL, H2AC4, H4C4, H2BC13, ENSG00000217862, LINC00533, PPP1R11, MDC1, TUBB, HCG20, ATP6V1G2, ATP6V1G2-DDX39B, TNF, DDAH2, HSPA1B, ENSG00000289829, GPSM3, HCG25,
ENSG00000289975, BAK1, MIR7111, C6orf89, MTCH1, MDGA1, KIF6, TFEB, GUCA1A, ZNF318, ENSG00000287055, ABCC10, TJAP1, POLR1C, LRRC73, LOC124901321, ENSG00000231881, SLC29A1, SPATS1, TFAP2B, MCM3, DST, ZNF451, LGSN, EYS,
RNU7-66P, ADGRB3, LOC105377848, RIMS1, ENSG00000235357, ENSG00000220831, RN7SKP110, AL138731.1, RNU6-1106P, SNX3, ENSG00000286562, FOXO3, Z95118.2, TRAF3IP2, TUBE1, FAM229B, ENSG00000237234, LINC02541, RWDD1, ENSG00000289304, CEP85L, HINT3, MTCL3, ENSG00000255330, TARID,
PDE7B, LINC01625, AL138916.1, STXBP5, LATS1, LOC645967, AKAP12, AL355297.2, MIR4466, SNX9-AS1, ENSG00000218226, SOD2, WTAP, AL133538.1, ENSG00000112541, LINC00602, ENSG00000216624, AL023775.2, PDCD2, GPER1, LFNG, AMZ1, RNF216-IT1, RPA3, ENSG00000271526,
ENSG00000235431, COXFA4, AC007029.1, HDAC9, AC005082.1, AC005082.2, ENSG00000289109, ENSG00000290106, AC005013.1, TRIL, RP9P, EEPD1, ELMO1, UBE2D4, OGDH, AC023669.1, AC004870.4, TNS3, DDC-AS1, LOC124900240, RNF138P2, ENSG00000288525, ZNF138, AUTS2, GTF2IRD1,
ENSG00000219039, SRRM3, MAGI2, DMTF1, DMTF1-AS1, CDK6, MIR591, SEM1, TMEM130, GJC3, AC004522.3, ZNF3, TSC22D4, PCOLCE, PCOLCE-AS1, ENSG00000239486, SLC26A5, SLC26A5-AS1, RELN, AC004917.1, LAMB1, ENSG00000226965, LRRN3, AC018638.7, CPA1,
LOC101928782, ENSG00000276067, AC015987.1, CREB3L2, SVOPL, LUC7L2, AC083880.1, TRBV6-4, TRBV6-6, TRBV6-7, TRBV6-8, CUL1, REPIN1, AGAP3, AC007269.1, ENSG00000288985, KBTBD11-OT1, AF287957.1, RP1L1, AF131215.2, DLC1, SLC18A1, AC023403.1, PHYHIP, LOXL2-AS1,
LOC105379327, DPYSL2, PNMA2, CLU, ENSG00000253560, ENSG00000253567, LOC107986935, LOC101929470, AC131254.2, SMIM18, DUSP26, AC124067.1, EIF4EBP1, ENSG00000239218, AC016813.1, ZMAT4, ENSG00000254131, ENSG00000233858, SNAI2, ENSG00000288761, LOC105375840, LYN, SNORA1B, AC105150.1, AC087664.1,
ENSG00000253879, CHD7, CLVS1, GGH, PDE7A, ENSG00000272192, ENSG00000253623, EYA1, ENSG00000250979, CRISPLD1, PKIA, IL7, ENSG00000285744, LOC124902076, LOC105375924, ENSG00000253553, PIP4P2, RUNX1T1, TRIQK, AC016885.2, CIBAR1, CIBAR1-DT, CDH17, ENSG00000271349, AP000424.2,
NCALD, RRM2B, ENSG00000246263, ENSG00000253633, KLF10, LOC101927245, ENSG00000250929, RIMS2, EIF3E, EBAG9, EBAG9UORF, SYBU, MTCO1P47, ENSG00000253819, DERL1, LOC101927588, WASHC5-AS1, LINC00861, CASC8, PVT1, MIR1207, ENSG00000289906, KHDRBS3, ENSG00000253288, DENND3-AS1,
SLC45A4, LOC101928087, ENSG00000289411, LY6S-AS1, ZC3H3, RN7SKP175, AC067930.8, ENSG00000232104, PLGRKT, PDCD1LG2, LURAP1L-AS1, ENSG00000288876, AL137017.1, ELAVL2, LINC01241, AL360014.1, SMU1, SPINK4, ANKRD18B, PRSS3, UBE2R2-AS1, CNTFR-AS1, IL11RA, DNAJB5-DT, SLC25A51,
TJP2, APBA1, AL162412.1, ENSG00000237529, C9orf153, GAS1RR, ENSG00000287750, MIR4289, AL390791.1, ENSG00000229530, MIR4670, MIRLET7A1HG, ENSG00000286850, ENSG00000158169, AL161729.2, ZNF367, CDC14B, CTSV, CORO2A, CT70, ENSG00000230030, SVEP1, MIR7702, SUSD1, ENSG00000225513,
HSDL2, ENSG00000282897, DAB2IP, MIR181A2HG, LOC101929116, RALGPS1, GARNL3, SH2D3C, MIR3154, LINC01503, RN7SL665P, SLC2A6, ADAMTSL2, FAM163B, DBH, AL669970.2, LOC124902301, DKFZP434A062, LINC02908, FUT7, PNPLA7, ARSF, TBL1X, MID1, TLR7,
DMD, LINC03053, ZNF182, SPACA5, KCND1, CLCN5, HSD17B10, AC233728.1, SPIN4, PIN4, ARL13A, ARMCX6, RAB40A, DCX, ENSG00000220541, XPNPEP2, RAB33A, FRMD7, MBNL3, RTL8B, DNASE1L1, AL645608.2, MIR429, MIR200A, AL390719.2,
MXRA8, CDK11A, ENSG00000227775, GNB1, PRXL2B, ENSG00000289610, MEGF6, ENSG00000227589, TP73, ACOT7, AL031848.2, PLEKHG5, ENSG00000229519, ZBTB48, ENSG00000237728, CAMTA1, RPL27P3, TMEM201, KIF1B, MTOR, UBIAD1, MAD2L2, ENSG00000278852, NPPA, ENSG00000275915,
RNU5E-1, AL021155.5, KIAA2013, CFAP107, KAZN, CASP9, ENSG00000291077, SZRD1, MFAP2, AL049569.1, RCC2, ENSG00000290096, ENSG00000158747, MICOS10, MICOS10-DT, ENSG00000270136, PLA2G2C, ECE1, USP48, ENSG00000283234, LINC00339, LINC01635, ENSG00000289694, ZBTB40, TCEA3,
ENSG00000235052, ID3, PAFAH2, TRIM63, DHDDS, WDTC1, ENSG00000224311, SRSF4, MECR, AC092265.1, SERINC2, TMEM39B, AL445248.1, NHSL3, TRAPPC3, MAP7D1, OSCP1, CSF3R, GRIK3, DNALI1, ENSG00000237749, SF3A3, UTP11, LINC01343, AL354702.2,
HPCAL4, COL9A2, ZFP69B, ZFP69B-DT, RIMS3, ENSG00000213987, ENSG00000287587, PPIH, ERMAP, SVBP, ENSG00000288955, ELOVL1, ENSG00000288772, ST3GAL3-AS1, MIR6079, RNU5F-1, KIF2C, UROD, HECTD3, LINC01144, P3R3URF, P3R3URF-PIK3R3, STIL, AL356289.1, CZIB,
CZIB-DT, ENSG00000230138, ENSG00000237453, ENSG00000199831, LINC01753, ENSG00000260971, AL592431.2, AL592431.1, ENSG00000228056, LEPR, LEPROT, ENSG00000224570, AL513493.1, SGIP1, DNAI4, MIER1, ENSG00000289394, ENSG00000238139, LRRC40, SRSF11, MIGA1, RNA5SP21, ENSG00000233008, PRKACB, ENSG00000271576,
SAMD13, ENSG00000289881, SSX2IP, BCL10, ENSG00000223653, AC092807.3, PKN2, GBP4, AC099063.4, LRRC8D, ENSG00000272931, RN7SKP272, ZNF326, ZNF644, EVI5, BCAR3, CNN3, ENSG00000235501, MIR137HG, AGL, SLC35A3, AC118553.1, ENSG00000283761, DBT, ENSG00000230287,
DPH5, DPH5-DT, OLFM3, ENSG00000233359, COL11A1, AMY2A, AL355306.2, PRMT6, NTNG1, EEIG2, ATXN7L2, AL160006.1, KCNC4, KCNC4-DT, KCND3-IT1, PPM1J, ENSG00000261595, DCLRE1B, AP4B1, TSPAN2, MAB21L3, ATP1A1, ATP1A1-AS1, AL136376.1, LINC01762,
CD58, LINC02868, PHGDH, RNVU1-23, AC239800.2, RNVU1-2A, NBPF20, PEX11B, GNRHR2, AC243547.2, RNVU1-6, ENSG00000233396, AC239799.2, LOC124904613, ENSG00000287978, RNVU1-21, MIR5087, RNVU1-2, MIR6077, SF3B4, OTUD7B, MRPS21, RPRD2, TARS2, MCL1,
LOC107985203, CTSS, MINDY1, TDRKH, TDRKH-AS1, THEM4, AL450992.3, ENSG00000238279, S100A1, S100A13, DENND4B, ENSG00000289935, UBAP2L, LTAP1, KCNN3, SLC50A1, DPM3, FDPS, LOC124900449, AL590666.1, METTL25B, MIR765, FCRL3-AS1, ENSG00000290105, KCNJ9,
NHLH1, DEDD, PPOX, ENSG00000290115, B4GALT3, MPZ, RPS23P10, DDR2, MPC2, DCAF6, ATP1B1, SLC19A2, Z99572.1, RN7SL333P, RPLP1P3, MIR3120, MIR214, SUCO, RABGAP1L, ABL2, FAM163A, ENSG00000270443, RGS16, RGS8, NMNAT2,
COLGALT2, C1orf21, C1orf21-DT, LINC01036, RGS2, B3GALT2, LOC105371672, CRB1, KIF14, DDX59, DDX59-AS1, CAMSAP2, IGFN1, PHLDA3, CSRP1, NAV1, AC092800.1, MIR5191, ENSG00000228288, AC098934.4, ACTG1P25, ENSG00000291234, ENSG00000288925, BTG2, CNTN2,
GYG2P2, TMCC2, NUCKS1, LOC124900428, EIF2D, PFKFB2, YOD1, C1orf74, AL356310.1, NEK2, NEK2-DT, CENPF, IARS2, HDAC1P2, DUSP10, ENSG00000227925, LINC02257, LOC105372984, AL929091.1, NVL, ENAH, ENSG00000289602, AC099066.1, PYCR2, ENSG00000255835,
GJC2, RHOU, EXOC8, RNU4-77P, ENSG00000289057, ENSG00000228044, ENSG00000282097, LINC01348, AL359921.2, HMGCS1P1, PLD5, ENSG00000289055, AL590483.2, ADSS2, CATSPERE, DESI2, COX20, BX323046.2, AHCTF1, ZNF695, ZNF669, ENSG00000227671, ADARB2, ENSG00000234962, ENSG00000289882,
ENSG00000229672, RN7SL445P, ENSG00000242147, DHTKD1, MCM10, PHYH, ENSG00000234091, TRDMT1, AC069549.2, MIR1915HG, MIR1915, MLLT10, DNAJC1, AL513128.3, RNA5SP304, MSRB2, ENSG00000286924, AL157385.2, ACBD5, AL160291.1, BAMBI, SVIL, ZNF438, ZEB1-AS1, LOC124906892,
ENSG00000289412, EPC1, NRP1, ENSG00000223470, TLK2P2, ZNF248, ENSG00000236514, ZNF33A, LINC01264, ENSG00000243349, ENSG00000290529, ZFAND4, LOC105378289, ENSG00000231187, ZNF488, FRMPD2, CHAT, PHYHIPL, LINC01553, RHOBTB1, LOC107984236, ENSG00000289834, JMJD1C, AC022387.2, DNAJC12,
SIRT1, MYPN, HNRNPH3, PBLD, AIFM2, SGPL1, ENSG00000289738, LINC02622, UNC5B, SPOCK2, DDIT4, DDIT4-AS1, DNAJB12, MICU1, PLA2G12B, AC063962.1, LINC00856, AC010163.1, AC012560.1, AL583852.1, AL356753.1, ZCCHC24, NUTM2B-AS1, NUTM2E, LOC642361,
ENSG00000235924, TMEM254, ENSG00000230091, PRXL2A, LINC02650, LRIT2, LINC01520, LDB3, ENSG00000271880, ENSG00000272734, AL136982.7, AL138767.3, ENSG00000237205, LIPA, HECTD2-AS1, TBC1D12, CC2D2B, ENTPD1-AS1, LOC112268065, ARHGAP19, ARHGAP19-SLIT1, FRAT1, UBTD1, NKX2-3, SLC25A28,
ENSG00000260475, COX15, CUTC, ENSG00000285932, CYP2C23P, SCD, ENSG00000231188, SFXN3, AL133387.1, AL133387.2, HPS6, LDB1, TRIM8, ENSG00000272933, ENSG00000213277, INA, CALHM2, ENSG00000234699, GSTO2, ENSG00000228261, LINC02661, XPNPEP1, SMNDC1, LOC105378482, SMC3,
RBM20, ENSG00000289954, ADRA2A, GPAM, LOC124900297, AC022395.1, NACAP2, LINC01561, FAM24B, C10orf88B, IKZF5, CTBP2, AL157888.1, C10orf90, GLRX3, LOC124900609, TCERG1L, ENSG00000226900, ENSG00000289633, VENTX, RIC8A, MIR6743, RNH1, MIR210, MIR210HG,
TALDO1, SLC25A22, PANO1, MIR6744, AC051649.1, CD81, CD81-AS1, KCNQ1, ENSG00000275666, MRGPRE, FAM86GP, HPX, MRPL17, GVINP2, ENSG00000291143, ZNF215, SYT9, PPFIBP2, EIF3F, TRIM66, DENND2B, MIR5691, AC079296.2, ENSG00000289518, LINC02709,
SBF2-AS1, AMPD3, RNF141, IRAG1-AS1, CTR9, ZBED5, ZBED5-AS1, BMAL1, ENSG00000290083, BTBD10, CALCA, AC009869.1, LINC02682, SPTY2D1, ZDHHC13, NAV2, ENSG00000270607, ENSG00000254906, FANCF, AC006299.1, MUC15, AL353699.1, AL137804.1, LOC124902847, ENSG00000273908,
ENSG00000276530, ENSG00000277119, ENSG00000255427, PDHX, APIP, SLC1A2, TRIM44, LDLRAD3, LRRC4C, ENSG00000255563, TSPAN18, AC044839.3, MAPK8IP1, SLC39A13, SLC39A13-AS1, CELF1, CNOT12, AP000781.1, TIMM10, MIR130AHG, CLP1, GLYATL2, CCDC86, AP000777.2, LRRC10B,
MIR4488, TMEM258, FEN1, MIR611, FADS1, GANAB, TMEM223, MIR6514, SLC3A2, CHRM1-AS1, CHRM1, RTN3, NAA40, AP006333.2, FERMT3, LINC02724, RASGRP2, MAP4K2, MEN1, PPP2R5B, ZNHIT2, AP003068.3, ENSG00000278952, MAP3K11, KAT5,
EFEMP2, KDM2A, ANKRD13D, TCIRG1, ENSG00000289908, ENSG00000260877, FGF3, AP007216.2, ANO1, AP003555.2, CTTN, ENSG00000246889, SHANK2, AP003783.1, NUMA1, LRRC51, LRTOMT, ENSG00000255672, ARAP1, ENSG00000256347, P2RY6, MIR326, AP001922.2, AP000785.1, ACER3,
CAPN5, MYO7A, PCF11, CCDC89, PICALM, ENSG00000254699, SMCO4, CEP295, VSTM5, ENSG00000288789, ENSG00000213368, ENSG00000270578, MIR1260B, CASP4, ENSG00000255403, RNU4-55P, FDX1, SIK2, AP003100.2, TTC12, TTC12-DT, USP28, LOC100132172, ENSG00000236437, FXYD2,
ENSG00000255239, LOC124900316, ENSG00000245385, LOC124902771, ENSG00000288047, AP001360.1, TLCD5, RPS4XP12, MIR100HG, CLMP, SCN3B, VWA5A, TIRAP, ENSG00000289398, AP002856.2, LINC02730, LINC02714, ENSG00000285735, IQSEC3, FBXL14, AC005342.2, DCP1B, AC005342.1, AC005293.1, AC005414.1,
ENSG00000272921, CD9, VAMP1, ZNF384, ENSG00000289303, MLF2, C12orf57, RNU7-1, U47924.2, AC018653.4, M6PR, GABARAPL1, RNU7-60P, AC007655.2, ART4, ARHGDIB, PIK3C2G, AEBP2, AC022367.1, LMNTD1, AC022509.4, SSPN-AS1, MED21, KLHL42, MANSC4,
CCDC91, AC022364.1, LINC02386, ENSG00000233381, RESF1, ENSG00000255760, BICD1, BICD1-AS1, ALG10, ENSG00000270273, LRRK2, LINC01779, RNA5SP360, SCAF11, ENSG00000289046, SLC38A4-AS1, AC025031.4, ZNF641, AC090115.1, DDX23, TUBA1C, SPATS2, FMNL3, ENSG00000257570, NCKAP5L,
BCDIN3D-AS1, FAIM2, AQP2, FAM186A, HIGD1C, POU6F1, SLC4A8, GALNT6, TAMALIN, NR4A1AS, ATG101, AC025259.1, KRT8, EIF4B, TARBP2, AC023509.3, CALCOCO1, HOXC9, LINC03234, LOC100240735, FLJ12825, NFE2, ENSG00000258086, AC079313.2, CDK2,
PMEL, RAB5B, RPS26, AC034102.3, TIMELESS, BAZ2A, TAC3, R3HDM2, INHBE, LOC124902947, ARHGEF25, CDK4, AVIL, CTDSP2, SLC16A7, MIRLET7I, LINC01465, MIRLET7IHG, AC048341.2, AC020611.2, TBC1D30, GNS, ENSG00000288591, CAND1, LINC02421,
YEATS4, CCT2, MIR3913-1, MIR3913-2, TSPAN8, ZFC3H1, THAP2, TBC1D15, LOC100128674, LINC02882, ENSG00000257364, GLIPR1L1, AC121761.2, AC078820.2, NAP1L1, E2F7, LINC02424, PPP1R12A, PPP1R12A-AS1, MIR617, TMTC2, RPL6P25, LOC102724680, MGAT4C, AC010196.1,
RLIG1, LINC01619, ENSG00000245904, LINC02412, ENSG00000257847, LINC02453, TMPO, TMPO-AS1, IKBIP, LOC124902995, ACTR6, ENSG00000257489, GOLGA2P5, CHPT1, AC010205.1, UQCC6, GLT8D2, NFYB, ENSG00000289557, ALDH1L2, RIC8B, ENSG00000257545, PWP1, ISCU, AC007637.1,
ACACB, FAM222A, GPN3, FAM216A, SH2B3, ENSG00000257767, TRAFD1, OAS1, CFAP73, MIR6762, PLBD2, TBX3, AC079384.2, AC125603.3, FBXW8, NOS1, RFC5, LINC02423, PRKAB1, PRKAB1-AS1, CIT, AC004263.1, RNU4-1, MLEC, AC069234.4,
SPPL3, ENSG00000286493, P2RX7, RNF34, MIR7107, KDM2B, RHOF, PSMD9, ENSG00000256950, AC069503.4, CLIP1, ENSG00000289831, ZCCHC8, AC127002.2, HIP1R, MIR4304, KMT5A, SNRNP35, ENSG00000255965, NCOR2, ENSG00000279071, LINC02368, TMEM132C, ENSG00000256630, GLT1D1,
AC055717.1, ENSG00000256906, ENSG00000256343, RIMBP2, ADGRD1, ENSG00000279746, ENSG00000256209, FBRSL1, ENSG00000280311, ZNF26, ENSG00000234894, ENSG00000236953, LOC124903135, LOC105370115, SLC7A1, ENSG00000232117, LINC00385, KATNAL1, LINC00427, HMGB1, AL353648.1, TEX26-AS2, ENSG00000286286, HSPH1, AL139383.1,
RFXAP, ALG5, EXOSC8, COG6, MRPS31, ENSG00000168852, ENSG00000176268, ENSG00000229473, FAM216B, ENOX1, AL162713.1, AL162713.2, TSC22D1, ENSG00000225727, LOC105370185, TPT1, ENSG00000170919, ENSG00000214455, SIAH3, LCP1, LRRC63, NAP1L4P3, SUCLA2, NUDT15, MED4

Transcription factor: HAND2 (heart and neural crest derivatives expressed 2)
